# decreased spleen weight

Organism: Mus musculus (genes given as human orthologs)
Source: Harmonizome dataset MPO Gene-Phenotype Associations
Set type: phenotype
Association: gene-phenotype associations from phenotyping studies of knockout mice
Measurement: association by various assays depending on phenotype

reduction in the average weight of the organ that functions to filter blood and to store red corpuscles and platelets (Mammalian Phenotype Ontology, MP_0004953)

Genes (58):
- LIG4 (DNA ligase 4)
- BAG3 (BAG cochaperone 3)
- PHC1 (polyhomeotic homolog 1)
- ASXL1 (ASXL transcriptional regulator 1)
- CORO1A (coronin 1A)
- BRAF (B-Raf proto-oncogene, serine/threonine kinase)
- TERT (telomerase reverse transcriptase)
- ELMOD1 (ELMO domain containing 1)
- SELENBP1 (selenium binding protein 1)
- GSTK1 (glutathione S-transferase kappa 1)
- CYP1A1 (cytochrome P450 family 1 subfamily A member 1)
- FGF10 (fibroblast growth factor 10)
- EFEMP1 (EGF-like fibulin extracellular matrix protein 1)
- PTTG1 (PTTG1 regulator of sister chromatid separation, securin)
- DEDD (death effector domain containing)
- ETS1 (ETS proto-oncogene 1, transcription factor)
- NFKB2 (nuclear factor kappa B subunit 2)
- CXCR2 (C-X-C motif chemokine receptor 2)
- TBC1D4 (TBC1 domain family member 4)
- IL7 (interleukin 7)
- WWOX (WW domain containing oxidoreductase)
- SLC14A1 (solute carrier family 14 member 1 (Kidd blood group))
- DRD2 (dopamine receptor D2)
- MDM2 (MDM2 proto-oncogene)
- ATR (ATR checkpoint kinase)
- LYN (LYN proto-oncogene, Src family tyrosine kinase)
- ADH5 (alcohol dehydrogenase 5 (class III), chi polypeptide)
- NRAS (NRAS proto-oncogene, GTPase)
- COL10A1 (collagen type X alpha 1 chain)
- TNFSF13B (TNF superfamily member 13b)
- IGHM (immunoglobulin heavy constant mu)
- CIDEB (cell death inducing DFFA like effector b)
- PURA (purine rich element binding protein A)
- KDM8 (lysine demethylase 8 (putative))
- GPC3 (glypican 3)
- EEF1A2 (eukaryotic translation elongation factor 1 alpha 2)
- NKX2-3 (NK2 homeobox 3)
- MST1R (macrophage stimulating 1 receptor)
- GHR (growth hormone receptor)
- BCL2 (BCL2 apoptosis regulator)
- KAT6A (lysine acetyltransferase 6A)
- CXCR4 (C-X-C motif chemokine receptor 4)
- RASSF2 (Ras association domain family member 2)
- AIF1 (allograft inflammatory factor 1)
- ERCC5 (ERCC excision repair 5, endonuclease)
- GSTZ1 (glutathione S-transferase zeta 1)
- PTP4A2 (protein tyrosine phosphatase 4A2)
- PSAP (prosaposin)
- TP53 (tumor protein p53)
- EPOR (erythropoietin receptor)
- AKAP13 (A-kinase anchoring protein 13)
- RRAS2 (RAS related 2)
- GRB14 (growth factor receptor bound protein 14)
- BMAL1 (basic helix-loop-helix ARNT like 1)
- KLHL6 (kelch like family member 6)
- MXRA7 (matrix remodeling associated 7)
- HOXA9 (homeobox A9)
- CSF1 (colony stimulating factor 1)

Link: http://www.informatics.jax.org/searches/Phat.cgi?id=MP:0004953
